PMC9528698-NIHMS1835045-supplement-Supp Table 20 8.Xlsx-Control TTN-Gene TTN
Homo sapiens, Enrichr library Rummagene kinases

Study: PMC9528698
Set type: gene sets mined from supplementary tables of open-access papers
Resource: https://rummagene.com/

Genes (733):
BMPER ID2 S100A11 BLVRB SELENOK TRIM47 H3-5 PRH1 APLNR CAVIN1 TSTD2 MRPS6 PTP4A3 IER5L MGP POU5F1B ID3 TMED3 CSF1 TYMP CCL11 UQCC2 PIM1 RPS27A STK10
FAM184A ITPRID1 PTGFR G6PD RNF212B IFI35 CD63 BANK1 PFDN2 GNAO1 FGF10 NOVA1 CCT6A GRIP2 RPS24 MRPL27 SERPINF1 SLC38A4 RERG ETS1 CLCF1 DAP SLC2A3 SEL1L SLC39A7
PTPRD RPS7 SH3BGRL3 EIF4A1 CFD EPHB1 C7 MCFD2 EEF2 SUMO3 RPL18 SLC1A2 CCDC192 ANKRD55 APOE PRB2 G0S2 PLN APOO PLAU AIF1L ZNF408 ZNF385A KIF26B STEAP4
CHRD ANKRD33B ADAMTSL2 VMP1 COCH PRDX1 PPA1 BMX APOL2 ARHGAP28 PDGFRB TMEM176B GADD45GIP1 S100A10 EPHA6 CDC42EP1 TMEM150C RPL13 NGFR SURF4 PPCS ZNG1B FAM171A1 VEZF1 GPC5
RPSA KLF10 SYN3 ST8SIA1 FTH1 RPSA2 ADH1C UROD RPS6 STEAP1B LRP4 NGF SEC11A SLC19A3 ALG3 ZNG1C NPPC PFN1 CALR ARFGAP3 ELANE MUS81 PGD SREBF1 RPS27
COPS6 TMEM100 PECAM1 RPL36 CEBPB ATP6V1G1 ABCF1 CYGB TNC HMCN2 PRB3 CHRM2 ACVRL1 SGK1 SLC38A2 CACNA2D3 RGMA PDE1C SH3GL2 DDIT3 CYFIP2 TNFAIP6 PDIA6 RPL8 RPS15A
ZNG1A POLR2L CCL8 HES1 PLAUR CXCL1 KLHL15 EMILIN1 RPL15 NFYB EEF1A1 EMID1 MAN2A2 LYSMD2 TNFRSF19 ANGPTL2 MT-CO2 PKNOX2 MYD88 EDNRB MARCHF3 PPIB TXNDC17 AKR1C4 TPM4
LAMTOR5 OSMR INSRR MZT1 SNX3 POLA2 ASB6 DBI RPL3 NABP1 C3 MT-ATP6 SELENOT MLF2 HAS2 A4GALT RPL21 SLC51B SCCPDH TPM2 LAMTOR4 OOEP RPL4 HSP90B2P RPL11
MT-ND5 RAN RNF122 RHBDL2 MTHFD2L CNTNAP2 RIPOR3 TMSB4X LRRN4CL NR4A3 COL15A1 MELTF KPNA2 ZNF513 FADS1 NDUFAF4 LRRC23 CYSLTR2 RACK1 ADAMTS19 PAMR1 PTPRS GPRC5A SCARA5 PLXND1
EDC3 NACA PSME1 ACADVL KANK2 SRA1 LMNA SUSD1 KCND3 RPS11 CBX6 SYVN1 SERF2 ZNG1E TIMP3 MPDU1 TCF24 NR2F2 SPDYE4 LRCH4 ISG20 RAB29 C1S AGBL5 MIS18A
H3-3A BAX BCL3 PLTP CTSL RNF24 STEAP1 MYL9 ENPEP RPL13A COL6A1 SNRPGP15 MPG RPL7 RPL23 RBM42 SLC2A14 BHLHE40 DNMT1 CILP TMED9 SCUBE3 TGFB1 FAIM2 RPS12
SHISA5 SEC61B EPHX1 SERTAD3 LRIF1 MYH6 RPL35A TOB1 KCNE4 NAA38 DRC2 NAT9 MFAP2 MARCKS CLIC1 S1PR3 C1R EPHB6 NEK6 STK32B PRICKLE1 DOK1 TM4SF1 TLE2 SERPINH1
TIMP1 EDF1 RPS4X ZNF250 SAMD1 MROH2B TRMT112 TPI1 PCDH7 DOCK2 PAM16 DNPEP LDLR MT-CO3 ACTG1 MRPS26 ARF4 EMD RPS5 B2M TMEM160 SOX9 NKD2 ARL16 SAT2
FILIP1L EID1 AKR1C2 DARS2 PIR RPL19 NQO1 EVA1B MIDN MYH4 RARA TINAGL1 ZNF335 FUOM ADH1B TMEM208 ASS1 PHGDH SSR2 NUCB2 BZW2 SERINC5 RARRES1 TNFRSF1A KCNQ1
CDC42EP2 XPO5 LGALS2 SLC52A2 RCN1 EIF3G MT-CYB RPL10A EMC6 EFNA1 RPL37A MPP7 R3HDML PGAM4 DUSP1 TSPAN14 RPL14 TFRC PTMA LAPTM4A EIF1 CTSC TUBA1B RPS17 CCDC106
SDF4 NRBF2 TCF21 IMP4 MAP3K19 CADM3 UBXN11 RPLP2 LSAMP ADA PLEKHA8 RASSF9 PSMB3 DDAH2 IGDCC4 TNFAIP2 TMEM147 PDP2 PDE10A PSMA7 MANF PHLDB3 LSP1 GADD45B SQSTM1
RASD1 H2AZ1 NAMPT FICD GNL3 TIMM17A RPS6KL1 CERS3 MKRN3 DOCK8 MACROH2A2 GLIS2 SATL1 INSYN2B MGST1 CNTN5 NOC2L LRRC75A PLAC9 MT-ND2 RPL6 POU5F1 MAT2A DLG4 CFL1
COQ10B L3HYPDH ATG101 MEDAG ADAMTS1 CHRAC1 ENO1 ARID3A ZNF593 CBX3 CTSV MT1X TCEAL9 VWC2L VASP ATP1B3 PTP4A1 FBLIM1 COL6A2 PIM3 PSMA4 IRX3 EEF1A1P5 PPL IGFBP4
POLD2 TLNRD1 RPS25 KLF4 AURKAIP1 TPT1 RFK RPL34 EGR3 GPX4 PTGIR NPTX2 TSPAN33 CCL2 APOL4 LYSMD3 RPL27 SLC7A1 RAB26 ARL4D FBXW5 MIEN1 TRIB2 ACSM5 MT2A
KCNJ10 TBX2 MRGPRF SSR4 CXCL3 CCN1 PFDN5 ID1 VASN DTX1 BTG1 NARS1 SRPX DAZAP2 RELB GAS1 RPL22L1 S100A6 OSR2 SOCS3 CD248 MARCKSL1 ENG NCBP2 COL9A3
TMA7B CA1 PLEKHA8P1 AKR1C3 TWIST1 CXCL2 MAOA TRAPPC1 CD38 GPX3 ADAMTS4 RPLP0 AGBL1 ALDH1A3 RPL31 OSTC PGAM1 DYNLL1 UBA52 EEF1B2 RABAC1 OSTM1 HYAL2 RBM3 PCDH15
TMTC4 IRAK2 ZC3H12A GSS IER3 GUCY1A1 CUEDC1 CEBPD KLHL5 H2AJ MSC PSMD7 ADH1A EPAS1 PLAA STUM RPL38 CCL13 LRP1 TMEM176A PPP1R3C PRB4 TXNRD1 SLC2A6 RPS15
CHD4 PIK3C2B GPR157 RPS29 PPIL1 CDK18 PRH2 ZFP36 CAVIN3 BIN1 IFITM2 TRIP10 PKM TMEM45A MT-ND1 KCNV2 CDH18 MYH13 ZNG1F GBE1 JUNB PCOLCE PSMC2 ZFTRAF1 ILF2
KRT10 SELENOS CHRDL2 PGRMC1 RNF212 HDAC1 RPS9 SELENBP1 ACTN1 KLHL26 PSMB1 EMP3 MAK16 RPL37AP8 RGR APOL6 SH3PXD2A IFITM3 NUPR1 ESRRB ANGPTL1 THBS2 APOL1 MAP1LC3A ADCY3
S100A4 PTMS ACTB HNRNPAB RPS13 NTRK1 APOL3 TMUB1 MYL6 OST4 LINGO2 SRM MT-CO1 TRMT10C SNTG1 HIC1 C6 MT-ND6 COXFA4L2 EYA1 GPAT3 LPCAT2 TC2N SLCO2B1 SLC26A5
FTL IER2 IL18R1 DRAP1 PTGIS APOD PTGES2 RPL27A RPS28 RPS2 FGF7 CXCL12 IFRD2 ATP6V1F COPS8 MYO10 ACE2 RPL36A NID2 HMBS PLA2G2A CALCRL TUBB PSMC5 LARP6
DPP10 LGALS1 YRDC KANK3 SIRT6 RPL28 UBXN8 RPL23A TMA7 MYDGF LDHA MT-ND4 PLCG2 RPS23 BICDL1 SEPTIN9 SDF2L1 NR4A1 CATSPERB NHERF2 TPT1P8 RPL7A USP39 GSTP1 LAMC2
ADAMTS12 P4HB ST3GAL5 FABP4 RPS14 WBP2NL TGFB3 FBXO44 ARHGEF3 SNRPG STRAP PRB1 KAZN NCBP2L MRPS21 PDIA3 RPS8 FILIP1 XBP1 OAZ2 GRIK1 H1-0 SPCS1 GTF2IRD1 RPLP0P6
FAU TBX20 VEGFD LRRC59 LIMK2 SMG6 CCBE1 DLK1 RPL36AL RXRG SLC52A1 TIGAR RTRAF SEMA4B PNRC1 SELENOM FST TMEM258 PSMC3 RPS19 HSP90B1 FMNL1 AKR1C1 RPLP1 PCBP1
LTBR RPS18 PLCXD3 LIN7B FLOT1 SDC3 RCC1 RAD23A
